Organism: Homo sapiens
Source: Harmonizome dataset Reactome Pathways
Set type: pathway
Association: protein-pathway associations from curated pathways
Measurement: association by literature curation

Genes (23):
- APEX1 (apurinic/apyrimidinic endodeoxyribonuclease 1)
- ATM (ATM serine/threonine kinase)
- BRCA1 (BRCA1 DNA repair associated)
- BRCA2 (BRCA2 DNA repair associated)
- BRIP1 (BRCA1 interacting DNA helicase 1)
- H2AX (H2A.X variant histone)
- LIG1 (DNA ligase 1)
- LIG4 (DNA ligase 4)
- MDC1 (mediator of DNA damage checkpoint 1)
- MRE11 (MRE11 double strand break repair nuclease)
- NBN (nibrin)
- PRKDC (protein kinase, DNA-activated, catalytic subunit)
- RAD50 (RAD50 double strand break repair protein)
- RAD51 (RAD51 recombinase)
- RAD52 (RAD52 DNA repair protein)
- RPA1 (replication protein A1)
- RPA2 (replication protein A2)
- RPA3 (replication protein A3)
- TDP1 (tyrosyl-DNA phosphodiesterase 1)
- TP53BP1 (tumor protein p53 binding protein 1)
- XRCC4 (X-ray repair cross complementing 4)
- XRCC5 (X-ray repair cross complementing 5)
- XRCC6 (X-ray repair cross complementing 6)

Gene list: Double-Strand Break Repair
The repair of double-strand breaks in DNA via homologous and nonhomologous mechanisms to reform a continuous DNA helix. (Gene Ontology, GO_0006302)
